TFRC (Homo sapiens): relations recorded in curated interaction databases

TFRC interacts with AAR2 (BioGRID) [PMID 28515276]; ACAP1 (BIND/HPRD) [PMID 15525538]; ACE2 (BioGRID) [PMID 36584595, 888800000133]; ACTN4 (BioGRID) [PMID 34709727]; ACTR3 (BioGRID) [PMID 34709727]; ADAM10 (IntAct) [PMID 26686862]; ADCY5 (IntAct/BioGRID) [PMID 30021884]; ADRB2 (BioGRID) [PMID 23798571]; AFF3 (IntAct/BioGRID) [PMID 30021884]; AGR2 (BioGRID) [PMID 30575818]; AHCY (IntAct) [PMID 28877994]; AHSA1 (BioGRID) [PMID 26693507]; AIF1L (BioGRID) [PMID 34709727]; AIFM1 (DIP) [PMID 25799061]; ALB (IntAct) [PMID 23384347]; ANKFY1 (BioGRID) [PMID 34079125]; ANPEP (BioGRID) [PMID 34709727]; AP2A1 (BioGRID) [PMID 34709727]; AP2A2 (BioGRID) [PMID 34709727]; AP2B1 (BioGRID) [PMID 21499258, 34079125]; AP4B1 (BioGRID) [PMID 34709727]; AP4M1 (BioGRID) [PMID 34709727]; APBB1 (BioGRID) [PMID 34709727]; APOE (BioGRID) [PMID 31536960]; APP (IntAct) [PMID 30664241].
TFRC interacts with APPL2 (BioGRID) [PMID 34709727]; AQP6 (IntAct/BioGRID) [PMID 32296183]; ARF4 (BioGRID) [PMID 34709727]; ARF6 (BioGRID) [PMID 34079125]; ARFGAP1 (BioGRID) [PMID 21499258]; ARHGAP1 (BioGRID) [PMID 34709727]; ARHGAP18 (BioGRID) [PMID 35271311]; ARHGAP24 (BioGRID) [PMID 36168627]; ARL1 (BioGRID) [PMID 34709727]; ARL13B (IntAct/BioGRID) [PMID 32296183]; ARMC5 (BioGRID) [PMID 35687106]; ARPC3 (BioGRID) [PMID 34709727]; ARPC4 (BioGRID) [PMID 34709727]; ASB4 (BioGRID) [PMID 24337577]; ASGR2 (IntAct/BioGRID) [PMID 32296183]; ATF2 (IntAct/BioGRID) [PMID 22304920]; ATG16L1 (BioGRID) [PMID 27875067]; ATG9A (IntAct/BioGRID) [PMID 22456507, 22613832, 34369648]; ATP2A1 (BioGRID) [PMID 34079125]; ATP5F1B (BioGRID) [PMID 31536960]; ATP6AP2 (IntAct/BioGRID) [PMID 26496610, 35271311]; ATP6V1A (IntAct/BioGRID) [PMID 21674799, 31536960]; ATP6V1B1 (BioGRID) [PMID 21674799]; ATP6V1E1 (BioGRID) [PMID 31536960]; B2M (IntAct/DIP/BioGRID) [PMID 10638746, 20133674, 35831314].
TFRC interacts with B3GAT1 (BioGRID) [PMID 34079125]; B4GALT1 (BioGRID) [PMID 7744867]; BAG2 (BioGRID) [PMID 34709727]; BAG5 (BioGRID) [PMID 32850835, 34709727]; BAP1 (BioGRID) [PMID 35446349]; BET1 (IntAct/BioGRID) [PMID 29568061]; BIRC3 (BioGRID) [PMID 30948266]; BLTP3B (BioGRID) [PMID 34709727]; BRCA1 (BioGRID) [PMID 26831064]; BRD4 (BioGRID) [PMID 32416067]; BSG (BioGRID) [PMID 31536960]; BST2 (BioGRID) [PMID 20980512]; C11orf52 (BioGRID) [PMID 34079125]; C17orf75 (BioGRID) [PMID 34709727]; C1orf159 (IntAct/BioGRID) [PMID 32296183]; CALD1 (BioGRID) [PMID 35271311]; CALU (BioGRID) [PMID 34709727]; CANX (BioGRID) [PMID 31536960, 35271311]; CAPZB (BioGRID) [PMID 35271311]; CAV1 (BioGRID) [PMID 14627714, 34079125]; CBL (BioGRID) [PMID 36470425]; CCDC47 (BioGRID) [PMID 34709727]; CCNF (BioGRID) [PMID 36114006]; CD247 (HPRD) [PMID 9448136]; CD4 (HPRD) [PMID 14705953].
TFRC interacts with CD81 (IntAct/BioGRID) [PMID 30024968, 32900848]; CD9 (IntAct) [PMID 23289620, 26686862]; CDC42 (BioGRID) [PMID 31871319]; CDC73 (BioGRID) [PMID 27462432]; CFTR (IntAct) [PMID 36012204]; CHMP4C (BioGRID) [PMID 31586073]; CHUK (BioGRID) [PMID 23016877]; CIT (BioGRID) [PMID 31586073]; CKAP4 (BioGRID) [PMID 34709727]; CLEC4D (BioGRID) [PMID 34709727]; CLEC4E (BioGRID) [PMID 34709727]; CLN3 (BioGRID) [PMID 23464991]; CLTA (BioGRID) [PMID 35271311]; CLTC (BioGRID) [PMID 34709727]; CNPY2 (BioGRID) [PMID 34709727]; COLGALT1 (BioGRID) [PMID 34709727]; COPS5 (BioGRID) [PMID 31950832]; COX15 (IntAct/BioGRID) [PMID 29128334]; COX8A (BioGRID) [PMID 34079125]; CPD (BioGRID) [PMID 34709727]; CREB3L1 (IntAct/BioGRID) [PMID 32296183]; CST1 (BioGRID) [PMID 36369321]; CTBP1 (IntAct) [PMID 31041561]; CTSL (BioGRID) [PMID 34709727]; CTTN (IntAct) [PMID 28877994].
TFRC interacts with CUL7 (BioGRID) [PMID 24711643]; CYB5B (BioGRID) [PMID 31536960]; CYLD (BioGRID) [PMID 31067453]; DDR1 (IntAct) [PMID 22057045]; DDR2 (IntAct/BioGRID) [PMID 35384245]; DDRGK1 (BioGRID) [PMID 34709727]; DDX54 (BioGRID) [PMID 34709727]; DEPTOR (BioGRID) [PMID 35216969]; DIRAS3 (BioGRID) [PMID 34079125]; DLK1 (BioGRID) [PMID 26186194]; DNAJA3 (BioGRID) [PMID 34709727]; DNAJB11 (BioGRID) [PMID 34709727]; DNAJC16 (BioGRID) [PMID 33957083]; DNAJC25 (BioGRID) [PMID 33957083]; DNAJC5 (BioGRID) [PMID 33957083]; DPF2 (BioGRID) [PMID 28533407]; DPP4 (BioGRID) [PMID 34709727]; DUSP23 (BioGRID) [PMID 28675297]; DUSP28 (BioGRID) [PMID 28675297]; E2F1 (BIND) [PMID 12808131]; E2F3 (IntAct) [PMID 22157815]; EBAG9 (BioGRID) [PMID 34079125]; ECPAS (BioGRID) [PMID 34709727]; EFHD1 (BioGRID) [PMID 34709727]; EGFR (BioGRID) [PMID 24797263, 35384245].
TFRC interacts with EIF4A3 (IntAct/BioGRID) [PMID 30021884]; ELOVL5 (BioGRID) [PMID 34079125]; EMC1 (BioGRID) [PMID 34709727]; EMC2 (BioGRID) [PMID 27342126, 34709727]; EMC7 (BioGRID) [PMID 34709727]; EP300 (BioGRID) [PMID 30110629]; EPN1 (BioGRID) [PMID 34709727]; EPS15 (IntAct) [PMID 23211419]; ERBB2 (IntAct/BioGRID) [PMID 24189400, 26496610, 35384245]; ERGIC1 (BioGRID) [PMID 34079125]; ERLIN2 (BioGRID) [PMID 34709727]; ERO1A (BioGRID) [PMID 34709727]; ERP29 (BioGRID) [PMID 34709727]; ESR1 (IntAct/BioGRID) [PMID 21182205]; ESR2 (BioGRID) [PMID 29509190]; ESRRB (BioGRID) [PMID 24189400]; ETV2 (IntAct/BioGRID) [PMID 30021884]; EXOC1 (BioGRID) [PMID 34709727]; EXOC4 (BioGRID) [PMID 34709727]; FAM209A (IntAct/BioGRID) [PMID 32296183]; FAM210B (IntAct/BioGRID) [PMID 32296183]; FBXO27 (BioGRID) [PMID 28743755]; FBXO43 (BioGRID) [PMID 34645483]; FBXO6 (BioGRID) [PMID 22268729, 32409323]; FGFR1 (IntAct/BioGRID) [PMID 35384245].
TFRC interacts with FHIP1A (IntAct) [PMID 34882091]; FLOT1 (BioGRID) [PMID 34709727]; FLOT2 (BioGRID) [PMID 34709727]; FN1 (IntAct/BioGRID) [PMID 19738201]; FTH1 (IntAct/DIP) [PMID 20133674]; G3BP1 (IntAct) [PMID 34901782]; GABARAP (BioGRID/HPRD) [PMID 11997026]; GANAB (BioGRID) [PMID 34709727]; GET1 (IntAct/BioGRID) [PMID 32296183]; GJA1 (BioGRID) [PMID 34079125]; GJB2 (IntAct/BioGRID) [PMID 26496610]; GJD3 (BioGRID) [PMID 34079125]; GMPS (BioGRID) [PMID 35831314]; GOLGB1 (BioGRID) [PMID 34709727]; GOLT1B (IntAct/BioGRID) [PMID 26496610]; GOPC (BioGRID) [PMID 34709727]; GPR152 (IntAct/BioGRID) [PMID 32296183]; GRIPAP1 (BioGRID) [PMID 34709727]; GSK3B (BioGRID) [PMID 30711629]; HAGH (BioGRID) [PMID 34709727]; HAVCR1 (BioGRID) [PMID 29742433]; HDAC2 (BioGRID) [PMID 30737378]; HDAC5 (BioGRID) [PMID 21081666]; HDAC6 (BioGRID) [PMID 35676659]; HFE (BIND/IntAct/DIP/BioGRID/HPRD) [PMID 9465039, 9546397, 10638746, 11027676, 14691533, 15965644 and 2 more].
TFRC interacts with HGS (BioGRID) [PMID 11988743]; HIBADH (IntAct/BioGRID) [PMID 32296183]; HLA-A (BioGRID) [PMID 34709727]; HLA-B (IntAct) [PMID 17353931]; HNF1A (BIND) [PMID 14988562]; HRAS (IntAct/BioGRID) [PMID 30194290, 30442766, 30639242]; HSD17B12 (BioGRID) [PMID 34709727]; HSD3B7 (BioGRID) [PMID 34079125]; HSPA5 (BioGRID) [PMID 36042349]; HSPA8 (BioGRID) [PMID 32687490]; HSPB1 (BioGRID) [PMID 30669930]; HUWE1 (BioGRID) [PMID 25147182]; HYOU1 (BioGRID) [PMID 34709727]; IFITM1 (BioGRID) [PMID 34709727]; IFITM3 (IntAct/BioGRID) [PMID 30833792, 34709727]; IGF1R (BioGRID) [PMID 35384245]; IKBKB (BioGRID) [PMID 23016877]; IKBKE (IntAct) [PMID 14743216]; IKBKG (BioGRID) [PMID 23016877]; INF2 (BioGRID) [PMID 34709727]; INSIG1 (BioGRID) [PMID 32322062]; INSIG2 (BioGRID) [PMID 32322062]; IPO4 (BioGRID) [PMID 34709727]; IQGAP1 (BioGRID) [PMID 34709727]; IREB2 (BioGRID) [PMID 31907996, 35271311].
TFRC interacts with ISG15 (BioGRID) [PMID 33024031]; ITFG1 (BioGRID) [PMID 25437307]; ITGA4 (BioGRID) [PMID 22623428]; ITPR3 (BioGRID) [PMID 34709727]; JUN (IntAct) [PMID 25609649]; KARS1 (BioGRID) [PMID 34709727]; KCMF1 (BioGRID) [PMID 34709727]; KCNA3 (BioGRID) [PMID 18218624]; KCNA5 (BioGRID) [PMID 18218624]; KCNJ2 (IntAct) [PMID 32541000]; KIAA0319L (BioGRID) [PMID 34709727]; KIF14 (BioGRID) [PMID 31586073]; KIFC3 (DIP) [PMID 25799061]; KLF16 (IntAct/BioGRID) [PMID 35140242]; KRAS (IntAct/BioGRID) [PMID 30194290, 30442766, 34079125]; KTN1 (BioGRID) [PMID 34709727]; LAMP1 (IntAct/BioGRID) [PMID 29568061, 34079125, 35271311]; LAMP2 (BioGRID) [PMID 34079125]; LAMP3 (BioGRID) [PMID 34079125]; LAMTOR1 (BioGRID) [PMID 34079125]; LAPTM4A (BioGRID) [PMID 22096579]; LAPTM4B (BioGRID) [PMID 22096579]; LGALS9 (BioGRID) [PMID 31995728]; LGR4 (BioGRID) [PMID 24639526]; LHFPL5 (IntAct/BioGRID) [PMID 32296183].
TFRC interacts with LMAN1 (BioGRID) [PMID 34079125, 34709727]; LMBR1L (BioGRID) [PMID 31073040]; LMNA (BioGRID) [PMID 24623722]; LMNB1 (DIP/BioGRID) [PMID 25799061, 34709727]; LNPEP (BioGRID) [PMID 34709727]; LOXL2 (BioGRID) [PMID 31409639]; LRBA (BioGRID) [PMID 34709727]; LRRC59 (BioGRID) [PMID 34079125]; LRRK2 (IntAct) [PMID 31046837]; LYN (BioGRID) [PMID 34079125]; MANF (BioGRID) [PMID 34709727]; MAP1LC3B (BioGRID) [PMID 27791468]; MAPT (IntAct) [PMID 35063084]; MARCHF1 (BioGRID) [PMID 23606747]; MARCHF3 (BioGRID) [PMID 32614325]; MARCHF8 (BioGRID) [PMID 23606747, 32614325]; MARCKS (BioGRID) [PMID 34079125]; MCC (IntAct) [PMID 17353931]; MDM2 (BioGRID) [PMID 24798327]; MEN1 (BioGRID) [PMID 35850772]; MET (IntAct/BioGRID) [PMID 35384245]; METTL14 (BioGRID) [PMID 36597993]; MFF (IntAct/BioGRID) [PMID 32296183]; MGST3 (IntAct/BioGRID) [PMID 32296183]; MMGT1 (BioGRID) [PMID 27342126].
TFRC interacts with MTMR6 (BioGRID) [PMID 34709727]; MTMR9 (BioGRID) [PMID 34709727]; MYC (BioGRID) [PMID 29467282, 36424410]; MYO18A (BioGRID) [PMID 34709727]; MYO1D (BioGRID) [PMID 34709727]; MYO1G (IntAct/BioGRID) [PMID 19968988]; MYO6 (BioGRID) [PMID 34709727]; NAMPT (BioGRID) [PMID 34709727]; NAPA (IntAct/BioGRID) [PMID 28877994, 34709727]; NAPG (IntAct) [PMID 28877994]; NBEA (BioGRID) [PMID 34709727]; NBR1 (BioGRID) [PMID 33545068]; NEDD4L (BioGRID) [PMID 35613689]; NISCH (BioGRID) [PMID 34709727]; NPEPL1 (IntAct/BioGRID) [PMID 30021884]; NR2C2 (BioGRID) [PMID 30463901]; NR3C1 (BioGRID) [PMID 35124280]; NRAS (IntAct/BioGRID) [PMID 30194290, 30442766]; NTRK1 (BioGRID) [PMID 25921289]; NTRK3 (IntAct/BioGRID) [PMID 35384245]; NUCB2 (BioGRID) [PMID 34709727]; NUDCD2 (BioGRID) [PMID 32665550]; NUP210 (BioGRID) [PMID 34709727]; NUPR1 (BioGRID) [PMID 32780723]; OCRL (IntAct) [PMID 25107275].
TFRC interacts with OPRD1 (BioGRID) [PMID 28388416]; OPTN (BioGRID) [PMID 20085643, 20161783, 20634958, 23357852]; OVCA2 (BioGRID) [PMID 35831314]; P2RY6 (IntAct/BioGRID) [PMID 30833792]; P4HA1 (BioGRID) [PMID 31536960]; PAGE1 (IntAct/BioGRID) [PMID 32296183]; PCDH7 (BioGRID) [PMID 36762613]; PDE2A (BioGRID) [PMID 33087821]; PDGFRA (IntAct/BioGRID) [PMID 26496610]; PDHA1 (IntAct/BioGRID) [PMID 29128334]; PDIA4 (BioGRID) [PMID 34079125]; PDXDC1 (BioGRID) [PMID 34709727]; PDZD8 (BioGRID) [PMID 34709727]; PER2 (BioGRID) [PMID 35122331]; PGRMC2 (BioGRID) [PMID 34709727]; PHGDH (IntAct) [PMID 28877994]; PHLPP1 (BioGRID) [PMID 33397691]; PIK3IP1 (BioGRID) [PMID 33961781]; PINX1 (BioGRID) [PMID 18202258]; PLD4 (BioGRID) [PMID 35007762]; PLEKHA4 (BioGRID) [PMID 31091453]; PLEKHA7 (IntAct) [PMID 28877994]; PMAIP1 (BioGRID) [PMID 32913203]; POC5 (IntAct/BioGRID) [PMID 26638075]; POR (BioGRID) [PMID 31536960].
TFRC interacts with POTEA (IntAct/BioGRID) [PMID 30021884]; PPP1R37 (BioGRID) [PMID 34709727]; PPP1R9B (BioGRID) [PMID 34709727]; PREB (BioGRID) [PMID 34709727]; PRKN (BioGRID) [PMID 18362144, 35256949, 35509820]; PTPN1 (BioGRID) [PMID 34709727]; PTPRH (BioGRID) [PMID 28675297]; PTPRO (IntAct/BioGRID) [PMID 28330616, 28675297]; PTTG1IP (BioGRID) [PMID 34709727]; PXK (BioGRID) [PMID 20086096]; RAB11A (BioGRID) [PMID 34079125, 35271311, 37232246]; RAB14 (BioGRID) [PMID 35271311]; RAB17 (BioGRID) [PMID 27791468]; RAB25 (BioGRID) [PMID 37232246]; RAB2A (BioGRID) [PMID 34079125]; RAB35 (BioGRID) [PMID 34079125]; RAB3B (BioGRID) [PMID 34079125]; RAB4A (BioGRID) [PMID 34079125, 37232246]; RAB5A (BioGRID) [PMID 34079125]; RAB5B (HPRD) [PMID 7789520]; RAB5C (IntAct/BioGRID) [PMID 26496610, 34079125]; RAB7A (IntAct/BioGRID) [PMID 26496610]; RAB8A (IntAct/BioGRID) [PMID 20085643, 22854040]; RAB9A (IntAct/BioGRID) [PMID 29568061, 34079125]; RAC1 (BioGRID) [PMID 31871319].
TFRC interacts with RAC2 (BioGRID) [PMID 31871319]; RAC3 (BioGRID) [PMID 31871319]; RALY (BioGRID) [PMID 34709727]; RALYL (BioGRID) [PMID 34709727]; RANBP9 (IntAct/BioGRID/HPRD) [PMID 14722085]; RASSF3 (IntAct/BioGRID) [PMID 32296183]; RBM11 (BioGRID) [PMID 34709727]; RBM28 (BioGRID) [PMID 34709727]; RBM39 (BioGRID) [PMID 28302793]; RCN1 (BioGRID) [PMID 34709727]; RELCH (BioGRID) [PMID 34709727]; RELL2 (IntAct/BioGRID) [PMID 32296183]; RHOA (BioGRID) [PMID 31871319]; RHOB (BioGRID) [PMID 31871319, 34079125]; RHOC (BioGRID) [PMID 31871319]; RHOD (BioGRID) [PMID 31871319]; RHOF (BioGRID) [PMID 31871319]; RHOG (BioGRID) [PMID 31871319]; RHOH (BioGRID) [PMID 31871319]; RHOJ (BioGRID) [PMID 31871319]; RHOQ (BioGRID) [PMID 31871319]; RHOU (BioGRID) [PMID 31871319]; RHOV (BioGRID) [PMID 31871319]; RMDN3 (IntAct/BioGRID) [PMID 32296183]; RMND5A (BioGRID) [PMID 29911972].
TFRC interacts with RND1 (BioGRID) [PMID 31871319]; RND2 (BioGRID) [PMID 31871319]; RND3 (BioGRID) [PMID 31871319]; RNF11 (BioGRID) [PMID 31985874]; RNF128 (BioGRID) [PMID 32614325]; RNF186 (BioGRID) [PMID 33280498]; RNF2 (BioGRID) [PMID 24457600]; RNF4 (BioGRID) [PMID 29180619]; RPA1 (BioGRID) [PMID 24332808, 34709727]; RPA2 (BioGRID) [PMID 24332808]; RPA3 (BioGRID) [PMID 24332808]; RPGRIP1L (IntAct/BioGRID) [PMID 26638075]; RPN1 (IntAct/BioGRID) [PMID 28877994, 34709727]; RPRD1B (IntAct) [PMID 28877994]; RPSA (IntAct) [PMID 28877994]; RRBP1 (IntAct) [PMID 28877994]; RRS1 (BioGRID) [PMID 34709727]; RSPRY1 (IntAct) [PMID 28877994]; RUNX1 (BioGRID) [PMID 28533407]; RYBP (IntAct) [PMID 34316702]; RYK (BioGRID) [PMID 21875946]; SAFB (IntAct/BioGRID) [PMID 28877994, 34709727]; SCAMP1 (BioGRID) [PMID 34709727, 35271311]; SCAMP2 (BioGRID) [PMID 35271311]; SCFD1 (BioGRID) [PMID 34709727].
TFRC interacts with SCYL2 (BioGRID) [PMID 34709727]; SDC3 (BioGRID) [PMID 28675297]; SDC4 (IntAct) [PMID 28877994]; SEC13 (IntAct) [PMID 28877994]; SEC16A (BioGRID) [PMID 34709727]; SEC23A (IntAct) [PMID 28877994]; SEC23B (IntAct) [PMID 28877994]; SEC24C (IntAct) [PMID 28877994]; SEC61A1 (BioGRID) [PMID 34709727]; SEC61B (BioGRID) [PMID 34079125]; SEC62 (BioGRID) [PMID 34079125]; SEH1L (IntAct) [PMID 28877994]; SEMA7A (IntAct) [PMID 28877994]; SENP3 (BioGRID) [PMID 26511642]; SEPHS1 (IntAct) [PMID 28877994]; SEPTIN2 (IntAct) [PMID 28877994]; SEPTIN7 (IntAct) [PMID 28877994]; SERPINH1 (IntAct/BioGRID) [PMID 28877994, 34709727]; SET (IntAct) [PMID 28877994]; SETD1A (IntAct) [PMID 28877994]; SF1 (IntAct) [PMID 28877994]; SFPQ (IntAct) [PMID 28877994]; SGF29 (IntAct) [PMID 28877994]; SGTA (IntAct/BioGRID) [PMID 25416956, 28877994, 32296183]; SH3BP4 (IntAct/BioGRID) [PMID 16325581].
TFRC interacts with SH3GL1 (IntAct) [PMID 28877994]; SH3KBP1 (IntAct) [PMID 28877994]; SHKBP1 (IntAct) [PMID 28877994]; SIPA1L3 (IntAct) [PMID 28877994]; SLBP (IntAct) [PMID 28877994]; SLC10A1 (IntAct/BioGRID) [PMID 32296183]; SLC12A4 (BioGRID) [PMID 34709727]; SLC15A4 (IntAct) [PMID 32433612]; SLC16A11 (IntAct) [PMID 28666119]; SLC18A1 (IntAct/BioGRID) [PMID 32296183]; SLC25A1 (BioGRID) [PMID 34709727]; SLC25A22 (BioGRID) [PMID 34709727]; SLC30A10 (IntAct/BioGRID) [PMID 26728129]; SLC30A3 (IntAct) [PMID 26728129]; SLC30A4 (IntAct/BioGRID) [PMID 26728129]; SLC35F2 (BioGRID) [PMID 35271311]; SLC38A1 (BioGRID) [PMID 34709727]; SMAP2 (BioGRID) [PMID 34709727]; SMN1 (IntAct) [PMID 28877994]; SMN2 (IntAct) [PMID 28877994]; SMTN (IntAct) [PMID 28877994]; SNAP29 (DIP) [PMID 25799061]; SNAP91 (BioGRID) [PMID 34709727]; SNRNP70 (IntAct) [PMID 28877994]; SNW1 (IntAct) [PMID 28877994].
TFRC interacts with SNX2 (BioGRID) [PMID 34709727]; SNX3 (BioGRID) [PMID 34709727]; SNX5 (BioGRID) [PMID 34709727]; SNX6 (BioGRID) [PMID 34709727]; SNX9 (IntAct) [PMID 28877994]; SORBS1 (IntAct) [PMID 28877994]; SORBS2 (IntAct) [PMID 28877994]; SPINT1 (IntAct) [PMID 28877994]; SPPL2A (IntAct) [PMID 23384347]; SPPL2B (IntAct) [PMID 23384347]; SPRTN (BioGRID) [PMID 33567341]; SPRY4 (BioGRID) [PMID 34709727]; SPTAN1 (IntAct/BioGRID) [PMID 28877994, 34709727]; SPTBN1 (IntAct/BioGRID) [PMID 28877994, 34709727]; SPTBN2 (BioGRID) [PMID 34709727]; SQSTM1 (IntAct/BioGRID) [PMID 28877994, 33545068]; SRC (IntAct) [PMID 28877994]; SRPRA (BioGRID) [PMID 34709727]; SRRM2 (IntAct) [PMID 28877994]; SRRT (IntAct) [PMID 28877994]; SSR1 (IntAct) [PMID 28877994]; STAU1 (BioGRID) [PMID 30948266]; STEAP3 (BioGRID) [PMID 34709727]; STIP1 (BioGRID) [PMID 33239621]; STOML2 (IntAct) [PMID 28877994].
TFRC interacts with STON2 (IntAct) [PMID 28877994]; STX10 (BioGRID) [PMID 34709727]; STX12 (BioGRID) [PMID 34709727, 35271311]; STX16 (BioGRID) [PMID 34709727]; STX4 (BioGRID) [PMID 34079125]; STX6 (BioGRID) [PMID 27791468, 34079125, 34709727]; STX7 (BioGRID) [PMID 34079125, 34709727, 35271311]; STX8 (BioGRID) [PMID 34709727]; SVIP (BioGRID) [PMID 17872946]; SYNE1 (BioGRID) [PMID 34709727]; SYNE2 (BioGRID) [PMID 34709727]; SYNE3 (BioGRID) [PMID 34079125]; SYNJ2BP (BioGRID) [PMID 31536960]; TAF1 (BIND) [PMID 12808131]; TBC1D14 (IntAct) [PMID 22613832]; TBC1D17 (IntAct) [PMID 22854040]; TBC1D5 (BioGRID) [PMID 34709727]; TCTN3 (IntAct/BioGRID) [PMID 26638075]; TES (BioGRID) [PMID 28378594]; TF (BIND/IntAct/DIP/BioGRID/HPRD) [PMID 9546397, 11027676, 12210842, 14691533, 14980223, 15525538 and 6 more]; TGOLN2 (IntAct/BioGRID) [PMID 27791468, 29568061, 35696571]; TIFAB (IntAct) [PMID 32101751]; TINF2 (BioGRID) [PMID 18202258]; TMEM17 (IntAct/BioGRID) [PMID 26638075]; TMEM192 (BioGRID) [PMID 33545068].
TFRC interacts with TMEM216 (IntAct/BioGRID) [PMID 26638075]; TMEM41B (BioGRID) [PMID 30352685]; TMEM87A (BioGRID) [PMID 34709727]; TMOD2 (BioGRID) [PMID 34709727]; TMOD3 (BioGRID) [PMID 34709727]; TMPRSS11B (BioGRID) [PMID 34709727]; TMPRSS2 (BioGRID) [PMID 34709727]; TMPRSS4 (BioGRID) [PMID 34709727]; TMT1A (BioGRID) [PMID 34079125]; TNFRSF10B (BioGRID) [PMID 34709727]; TNFSF13B (IntAct/BioGRID) [PMID 30833792]; TOLLIP (BioGRID) [PMID 33545068]; TOMM22 (BioGRID) [PMID 31536960]; TP53 (BioGRID) [PMID 23443559, 32807901, 34709727]; TPGS1 (BioGRID) [PMID 34709727]; TPP1 (BioGRID) [PMID 31536960]; TPTE (IntAct/BioGRID) [PMID 28330616]; TRA2B (BioGRID) [PMID 34709727]; TRAF6 (IntAct) [PMID 17353931]; TRIM25 (BioGRID) [PMID 29117863]; TRIM33 (BioGRID) [PMID 36261009]; TRIM67 (BioGRID) [PMID 36215168]; TSPAN12 (IntAct) [PMID 19587294]; TSPAN14 (IntAct) [PMID 26686862]; TSPAN15 (IntAct) [PMID 26686862].
TFRC interacts with TSPAN5 (IntAct) [PMID 26686862]; TWF1 (BioGRID) [PMID 34709727]; TYRO3 (IntAct/BioGRID) [PMID 35384245]; UBQLN2 (BioGRID) [PMID 30442662]; UBR4 (BioGRID) [PMID 34709727]; ULK1 (IntAct) [PMID 22613832]; UNC93B1 (IntAct/BioGRID) [PMID 30833792]; VAC14 (BioGRID) [PMID 34709727]; VAMP2 (BioGRID) [PMID 34709727, 35271311]; VAMP3 (BioGRID) [PMID 34709727, 35271311]; VAMP5 (IntAct/BioGRID) [PMID 30833792]; VAPB (BioGRID) [PMID 34709727]; VCAM1 (IntAct/BioGRID) [PMID 19738201, 22623428]; VCL (BIND) [PMID 15163412]; VCP (BioGRID) [PMID 35562734]; VEZT (BioGRID) [PMID 34709727]; VIPAS39 (BioGRID) [PMID 34709727]; VIRMA (BioGRID) [PMID 29507755]; VPS33A (BioGRID) [PMID 34709727]; VPS33B (BioGRID) [PMID 34709727]; VPS45 (BioGRID) [PMID 34709727]; VPS50 (DIP/BioGRID) [PMID 25799061, 34709727]; VPS51 (IntAct/DIP/BioGRID) [PMID 25799061, 34709727]; VPS52 (DIP) [PMID 25799061]; VPS53 (DIP/BioGRID) [PMID 25799061, 34709727].
TFRC interacts with VPS54 (DIP) [PMID 25799061]; VTI1A (BioGRID) [PMID 35271311]; WASH3P (BioGRID) [PMID 34709727]; WDR1 (BioGRID) [PMID 34709727]; WWOX (BioGRID) [PMID 30619736]; XPO5 (BioGRID) [PMID 34709727]; YKT6 (BioGRID) [PMID 34709727]; YTHDF3 (BioGRID) [PMID 34709727]; YWHAZ (IntAct) [PMID 15161933]; ZFP36 (BioGRID) [PMID 23102618]; ZFPL1 (BioGRID) [PMID 34079125]; ZFYVE16 (BioGRID) [PMID 34709727]; ZFYVE9 (BioGRID) [PMID 34709727]; ZNF585A (BioGRID) [PMID 26496610]; ZNF788P (IntAct/BioGRID) [PMID 30021884]; ZRANB1 (BioGRID) [PMID 35944360].
TFRC is in a complex with SNX1 (CORUM) [PMID 9819414]; TF (CORUM) [PMID 14980223].